osteochondrosis
Rattus norvegicus, Rat Genome Database disease ontology annotations

An ischemic bone disease that results in necrosis followed by regrowth in children and teens located in bone.

Identifier: DOID:8125
Synonyms: apophysitis; epiphyseal necrosis; epiphysitis; juvenile osteochondrosis; Koehler's Disease; Koehler disease
Parent terms: is a ischemic bone disease
Child terms with annotated genes: Legg-Calve-Perthes disease (5); Osteochondritis (1); Spinal Osteochondrosis (3)
Evidence codes: ISO sequence orthology

Genes annotated directly (2):
- Dmd (dystrophin): ISO from ClinVar PMID:16770791
- Gatm (glycine amidinotransferase): ISO from ClinVar PMID:25741868

Further genes annotated to more specific terms (9):
Acan Nek9 Col2a1 Nfix Cul4b Clec3b Gnas Tmem208 Myt1l
